Organism: Homo sapiens
Source: miEAA, miRPathDB WikiPathways mature

microRNAs (4):
- hsa-miR-142-5p
- hsa-miR-32-3p
- hsa-miR-381-5p
- hsa-miR-5590-3p

microRNA set: Genes related to primary cilium development (based on CRISPR)
